# HCC1187

Organism: Homo sapiens
Source: Enrichr library DepMap CRISPR GeneDependency CellLines 2023
Set type: genes whose CRISPR knockout reduces the fitness of a cancer cell line
Resource: https://depmap.org/

Genes (518):
BARD1, FANCM, TEN1, NDUFA2, YTHDF2, KRTCAP2, COX10, TSC1, SSBP1, C17orf58, VCF2, KRAS, BAZ1B, INTS14, RAB3B, UQCC2, NDE1, ABRAXAS1, ADH5, CACYBP, MRPL24, CLDN19, MRPL28, ECSIT, POLR2M,
NDUFA9, RBM10, H2AC25, KAT2A, RRN3, UBE2R2, MRPS9, DNAJB12, FBXO43, C1orf56, MRPL23, YJEFN3, COA7, MIB1, MRPS25, RHOT1, MRPS27, JMJD6, EGR2, SSX1, MRPS2, HYDIN, TM2D3, GATB, CPAMD8,
FOXC1, ZFP69B, CYC1, MRPL15, CDC42SE1, RNF146, NDUFB8, DARS2, CCDC51, TOP1MT, COQ2, NAA38, TTC22, NDUFAF3, UQCRQ, CHKA, INTS15, DUXA, LCE1F, SLIRP, NME2, NFATC2IP, COX6B1, SPNS1, TUSC2,
RNF11, ATP5PO, KRTAP4-9, KPNA2, SYNPO2L, RBM27, DNAJB6, PPHLN1, VOPP1, MRPS15, NSMCE4A, COX4I1, PTTG1, SLC25A38, INHBE, USP18, SDHB, DSCC1, DHX30, RCOR1, MRPS33, NSUN4, UROS, NFIX, IL1RAPL2,
MRPL46, MRPL47, KIDINS220, MRPS18C, LIAS, LMNB1, RFWD3, FNDC5, NDUFV1, TOR2A, FRS3, SCNM1, SLC6A9, XPR1, HNRNPH2, GRAP, RBIS, TIMM17A, MRPS6, C2CD4D, AKR1B15, MIPEP, PARS2, FANCC, TMEM92,
BSND, BRCA1, ST3GAL1, WDR70, ZNF20, DMAC1, ADSS1, DLST, PEF1, LGALS9, ZNF208, SPACDR, NDUFA6, CHTF8, COG4, EDF1, NAMPT, SPRR1B, HJV, PHF12, ENSA, OGA, SLC19A2, TMEM53, HIKESHI,
ZIM2, BEX2, DTD1, SLFNL1, NDUFS2, KCTD9, MDM2, CS, RPL36A, CATSPERQ, LYSMD1, PDE12, NUP35, SLC31A1, THRSP, RPS2, NDUFA5, ZNF730, PIGC, PICALM, ATP5MC2, SRRM2, QRSL1, SLC16A1, CSF3R,
KRT8, WDR36, PTK6, MRPL11, CASP14, GLRX, EIF5B, RFK, RRAGC, FCGR1A, CFAP57, FANCD2, H2AC21, CEP55, SMAD7, DEFB123, TSSK3, AP3M1, NDUFB5, CHTOP, SNRPD3, H4C1, EEFSEC, PTGES3, JOSD1,
COA5, AKIRIN1, SUMO2, NUDT13, DCP2, GCN1, POGZ, ARL8A, BTAF1, FANCL, NDUFA13, KHDRBS1, RNF123, KIAA1143, BMAL1, MICOS10, AREL1, RELA, FAM168A, LDB1, MRPL14, UBE2V1, DIDO1, NDUFB1, HEXIM1,
RPL6, H2BC17, COX5B, RPL23A, FOXO3, TXNRD1, CHST8, CDCA3, GJB3, REV3L, SVBP, MRPL42, PRKAR1A, NFU1, H3C7, CIAO2A, IGLON5, METTL17, SP1, ZFP69, GJB4, SLC25A5, TAF7L, NAP1L1, LYSET,
CWC25, TWNK, TTC39A, EIF5AL1, TRERF1, GRINA, FAM229A, PARP1, RTN4IP1, KNTC1, SMIM17, TRIM46, NOA1, TXNDC12, KATNB1, AK3, KAT6B, TRAF2, DHX35, KGD4, TAF5L, ULBP2, SPIC, NARS2, MRPL48,
KDM5C, GML, DPY19L2, NPL, GLRX5, CC2D1B, BTBD7, NUP58, MRPL44, USP51, PRKAB2, MCU, MARCHF5, MRPL17, YWHAZ, CCDC28B, NDUFA8, TAF13, CFAP144, CBX3, HSD17B10, TBC1D28, MRPL51, SAR1A, FOXP4,
RIF1, FOXM1, PTCD1, RPS10, SSH2, WARS2, NACA2, TACC3, TMEM141, WAPL, PTMS, TIPRL, KLF17, PNISR, PNRC2, EPOP, ZNF577, UBA6, COQ10B, BRMS1, CIT, MRPS28, YIPF5, RPL7L1, ARMCX6,
TCEAL3, LCE2C, GOT2, UNC50, RPIA, LST1, NDUFAF7, NCR2, HNRNPA2B1, APOLD1, TM9SF2, PRORP, LARS2, IRF2BP2, NDUFAF4, PDZK1, REXO2, TRIP13, FCHO2, LCN15, SCRT1, DPCD, IPPK, RSAD1, ARID2,
H2BC26, SLC30A9, PFAS, MRPS26, KIFBP, RPL35A, SUZ12, KRTAP21-1, NDUFA1, CDC25B, CEND1, C1QTNF5, EAF1, MUC20, UMPS, NAA30, CIBAR2, FBXL6, ARF1, IRF2, RPE65, INS, MRPS7, TRIT1, BARX2,
SSBP3, NDUFB4, H3C4, NCOA4, RHPN1, IER3IP1, CLK2, AK2, TAF1D, OGFR, HIGD1A, TDP2, HSF1, MRPL1, KRTAP5-1, E2F3, ZMIZ1, BRIP1, NDUFB2, TMEM276, CIRSR, SAP130, MRPL19, COX6C, ATP5ME,
CNEP1R1, BAMBI, DDX19A, MRPL18, CTXN1, STARD7, MRPS35, RPL15, GPATCH8, SLC29A2, UBE2J2, STUB1, ZNF322, PPCS, LENG1, MSL1, RPL21, MAP1LC3B2, JPT1, FAR2, EXOC2, DNAJC19, MRM2, MTRF1L, FAAP24,
SMIM3, IRS4, NGRN, HNRNPA1L2, RANBP1, HDAC2, C1orf122, PLAC8, DDX28, CCDC106, RARS2, SMS, CENPX, MRPL9, MTRFR, FAM149B1, PRKACA, BRPF1, GUCA2B, CNOT7, RPL13A, FARS2, NAA35, TIMMDC1, NUTM2A,
ENO1, H3C11, TEKT4, EDC4, ATP5PF, HDAC1, GABPB2, BRAT1, H4C16, C1QBP, COX11, CIMAP2, TMEM209, HAPLN2, INTS4, ARTN, CNIH4, DYNLT3, GLRX3, C9orf78, PPP1R1A, ABHD17A, ARID4B, EEF1A1, RILP,
GFM1, MCTS1, MEF2B, GPIHBP1, MRPL12, PRUNE1, TADA2A, PDCD5, UQCRB, ZFP41, C8orf33, TMEM242, LOC118142757, UBE2Q1, WAC, CD160, TEKT2, NDUFS1, CTDNEP1, GUCA2A, ACAD9, POC1A, H2AC8, RPUSD4, DNAJA1,
DRAP1, HIGD2A, SOCS3, APC, TFAP2A, PDSS1, NFRKB, UBC, CERS2, ZNF468, SMG1, SFR1, ZFC3H1, RPSA, CITED4, PCSK9, FDX1, MRPL50
